# NR1H4

Organism: Homo sapiens
Source: miEAA, miRTarBase mature

microRNAs (2):
hsa-miR-192-3p hsa-miR-92a-3p
